# CHIME syndrome

Organism: Caenorhabditis elegans
Source: Alliance of Genome Resources disease annotations
Evidence codes: IEA electronic annotation

A syndrome characterized by colobomas, congenital heart defects, migratory ichthyosiform dermatosis, intellectual disability, and ear anomalies that has material basis in homozygous or compound heterozygous mutation in the PIGL gene on chromosome 17p11.2.

Associated genes (1):
- pigl-1 (N-acetylglucosaminylphosphatidylinositol deacetylase): implicated via orthology, IEA based on PIGL (Hsa)

Identifier: DOID:0112152
Synonyms: CHIME; coloboma, congenital heart disease, ichthyosiform dermatosis, impaired intellectual development, and ear anomalies syndrome; coloboma, congenital heart disease, ichthyosiform dermatosis, intellectual disability, and ear anomalies (CHIME) syndrome; coloboma-congenital heart disease-ichthyosiform dermatosis-intellectual disability-ear anomalies syndrome; coloboma, congenital heart disease, ichthyosiform dermatosis, mental retardation, and ear anomalies syndrome; congenital disorder of glycosylation due to PIGL deficiency
Parent terms: is a autosomal recessive disease; is a intellectual disability; is a coloboma; is a congenital heart disease; is a ichthyosis; is a Neurocutaneous Syndromes; is a Conductive Hearing Loss
